microRNA set: FOXD1
Species: Homo sapiens
Database: miEAA, NPInter mature

microRNAs (17):
hsa-miR-186-3p hsa-miR-302f hsa-miR-335-3p hsa-miR-129-2-3p hsa-miR-548k hsa-miR-643 hsa-miR-138-2-3p hsa-miR-944 hsa-miR-3149 hsa-miR-548n hsa-miR-126-3p hsa-miR-2052 hsa-miR-591 hsa-miR-3140-3p hsa-miR-656-3p hsa-miR-223-3p hsa-miR-433-3p
